GO Biological Process GeneRIF
Organism: Drosophila melanogaster
Source: FlyEnrichr
Each entry lists genes linked to the term through PubMed papers that mention both.

## autophagosome assembly (GO:0000045)
Genes: Ykt6, ref(2)P, Atg1, Atg17, mts

## autophagosome maturation (GO:0097352)
Genes: Rab14, hook, Acn, Rab2, CHMP2B, Syx13, Rab11, Klp98A

## axon ensheathment (GO:0008366)
Genes: sws, Lac, wrapper, LanB2, Nrx-IV, tutl, bdl

## axoneme assembly (GO:0035082)
Genes: betaTub56D, hmw, Cog7, Cep135

## axonogenesis (GO:0007409)
Genes: SCAR, pum, Abi, cas, Abl, repo

## barbed-end actin filament capping (GO:0051016)
Genes: Arp2, Arp10, Arp3, cpb

## basement membrane assembly (GO:0070831)
Genes: Col4a1, LanB1, LanB2, SPARC, Pak

## behavioral response to ethanol (GO:0048149)
Genes: dnc, hang, apt, CrzR, Crz

## behavioral response to starvation (GO:0042595)
Genes: Sirt4, Tbh, trsn, foxo, Akt

## beta-alanine biosynthetic process (GO:0019483)
Genes: 192347, b, pyd3, e

## beta-alanine metabolic process (GO:0019482)
Genes: 192347, b, pyd3, e

## bicellular tight junction assembly (GO:0070830)
Genes: baz, ena, Magi, cno, pyd, kuk, Patj

## blastoderm segmentation (GO:0007350)
Genes: run, H, pho, eve, tll

## blue light signaling pathway (GO:0009785)
Genes: per, kis, tim, jet, qsm, cry

## body fluid secretion (GO:0007589)
Genes: SP, pHCl-1, Irk1, Irk2, Capa

## border follicle cell delamination (GO:0030709)
Genes: Nrg, dome, chic, Pvr, awd, shi

## branching morphogenesis of an epithelial tube (GO:0048754)
Genes: ed, grh, bnl, wus

## cGMP biosynthetic process (GO:0006182)
Genes: sog, FMRFa, Hcs, Fdh, PlexA, for, Gyc76C

## cGMP metabolic process (GO:0046068)
Genes: sog, FMRFa, Hcs, Fdh, PlexA, for, Gyc76C

## cGMP transport (GO:0070731)
Genes: w, Pkg21D, Hcs, Fdh, Capa, for, Pde6

## calcium ion homeostasis (GO:0055074)
Genes: 192347, ppk28, Piezo, Calx, Best1

## calcium ion transport (GO:0006816)
Genes: 192347, Stim, Tg, Piezo, Fife, MCU, Orai, Itpr

## calcium-mediated signaling (GO:0019722)
Genes: Tg, Piezo, Gbp1, mthl10, TrpA1, Lk, RyR, MCU

## carbohydrate catabolic process (GO:0016052)
Genes: mbl, POSH, hpo, Gr64e, Akh, PGRP-LB

## carbohydrate metabolic process (GO:0005975)
Genes: N, Sirt4, sau, Akh, ATP6AP2, Rab1, Cog7, Abl

## carbohydrate phosphorylation (GO:0046835)
Genes: daw, Wnt4, Btk, Mef2, Sik3, Sirt2, Hnf4

## carbohydrate storage (GO:0052576)
Genes: Sap-r, Mondo, Akh

## cardiac muscle contraction (GO:0060048)
Genes: mir-9a, 3772689, rhea, Tm1, unc-45, up

## cardioblast differentiation (GO:0010002)
Genes: Doc3, Doc2, Doc1, pnt, Tl, pnr

## cardiolipin biosynthetic process (GO:0032049)
Genes: ATPsynF, Taz

## cardiolipin metabolic process (GO:0032048)
Genes: ATPsynF, Taz

## cation transport (GO:0006812)
Genes: 192347, ATP7, SLC22A, Zip89B, MCU

## cell adhesion (GO:0007155)
Genes: rst, Wnt4, fra, shg, Sac1, Yif1, spen

## cell division (GO:0051301)
Genes: N, spdo, mei-41, strat, Rab8

## cell-cell adhesion mediated by cadherin (GO:0044331)
Genes: arm, ds, Btk, sli, rhea, shi, shg

## cell-matrix adhesion (GO:0007160)
Genes: 192347, if, kon, Mmp2, Mmp1, tx, shi

## cellular aldehyde metabolic process (GO:0006081)
Genes: Col4a1, TrpA1, AGO2, Spl, Sply

## cellular biogenic amine biosynthetic process (GO:0042401)
Genes: Tg, DopEcR, Rel, TyrRII, TyrR, Octalpha2R, Dop1R2, 192347

## cellular calcium ion homeostasis (GO:0006874)
Genes: 192347, ppk28, Piezo, Calx, Best1

## cellular glucose homeostasis (GO:0001678)
Genes: 192347, sNPF, Ilp2, srl, Crz, Hnf4

